Organism: Homo sapiens
Source: Harmonizome dataset Pathway Commons Protein-Protein Interactions
Set type: interacting protein
Association: protein-protein associations from low-throughput or high-throughput protein-protein interaction data
Measurement: association by data aggregation

Genes (499):
CTNNA1, CCT5, HNRNPM, KIF4A, RPS6KB2, VPS33A, CDK9, HIC2, EIF3B, ACTR2, RCOR1, EIF4G2, PSMD11, NCAPH, NUF2, TNFAIP2, ARGLU1, SNX2, CWC15, ADNP, PTBP3, U2AF2, STAT3, XPO5, TPX2,
DDX5, FAF1, ELF2, HSPA6, BZW1, NUP155, SRP68, TUBA4A, PRKDC, ERCC1, TUBB, MVP, UBE2M, VPS33B, CCT4, UBL4A, NAT10, SF3A2, SMARCA5, PSMC4, GNB3, SNAPC4, CARD10, ROCK2, RPL13,
TUBG1, COPA, EDC4, HSPA8, PPP1CA, LENG9, ZBTB7C, PRCC, FERMT1, SMC1A, ETF1, DOCK5, SEPTIN9, UBE2N, HSP90AB1, MARK2, FHOD1, EXOC4, NSUN5, KIF21A, BRD4, STK24, RXRB, EXOC2, DYNC1LI1,
PRPF8, CSTF3, SENP3, EWSR1, NBN, TRMT1L, IPO9, PAK4, CSE1L, EIF2B4, U2AF1, HDAC1, SMARCAD1, SPTAN1, INTS8, BCAS2, EXOSC10, PSMD12, PLEC, EPS8L2, PCNT, MED12L, ACTR1A, EHMT1, COPG1,
COPB1, HBS1L, TMPO, HAUS7, DDX39A, DDX47, PTBP2, SEH1L, PRP4K, GNAS, PRPF3, HNRNPK, CNOT3, BUB3, TMOD3, ZC3HC1, RALY, ACTB, SF3A3, RTCB, WRNIP1, LMNA, NFKB2, DEPDC7, INTS1,
SPEN, PTBP1, SRRM1, ENAH, EXOC7, MTA2, ETV6, SFPQ, SNW1, UBA5, GCN1, NELFB, UCHL5, KPNA2, HELLS, TRRAP, IPO5, RANGAP1, PSMD3, SF3B2, RBMX, RPLP0, MAP2K7, ERAL1, SMARCC2,
HUWE1, FASN, EFTUD2, DDB1, VIM, MED4, DDX6, THAP1, MAP2K4, MYBBP1A, XRN2, TWF1, SFI1, ZNF638, RPL24, USP24, NDC80, STAG2, PNN, RUVBL2, EIF5B, SART1, CCT6A, UPF2, ELAVL1,
SNX12, RPS13, DTYMK, INTS6, RBBP5, BRD8, UBN1, KHDRBS1, ORC3, ARFIP1, DDX17, ANXA7, TRIP13, RPS6KA4, STAB1, HIRA, TUBA1C, GTF3C5, RIF1, CNOT12, RNF17, DIAPH1, DYNC1LI2, MSH6, TLN1,
UBE2S, EIF3I, RBM39, PARP1, SIN3A, GTF3C2, PSMC1, ANAPC1, MAP7, EEF1A1, CHD8, PLK1, MAD1L1, HSPA5, COPB2, HIP1R, ABCF1, CDC73, RBBP4, BAZ1A, SRSF7, NPM1, NRG1, CNOT10, PSMD1,
RPL22, PICALM, GEMIN4, RANBP2, PDLIM7, DDX41, MRE11, GEMIN6, WDR33, CHEK1, RFC4, PFKM, UPF1, MATR3, SEC24C, TCP1, VPS36, PCBP1, TBL1XR1, GPS2, TAF15, MAGEE2, RBM7, ORC2, ARHGEF1,
TANC2, WDR18, BTAF1, EIF2D, ITPK1, POLD1, ELP1, DRG1, PPM1D, CUL1, TUBGCP2, CDC5L, SNRPA, EXOC5, PSMC2, TARDBP, AP1B1, MPP2, HSP90AA1, GAPDH, PLRG1, RFC3, CCT8, CPSF3, PSTPIP2,
MYO15B, IPO7, SHROOM3, KIF2C, UNC45A, TIAL1, DOCK8, SMARCE1, AURKB, RFC5, AKAP8, BID, SRSF4, USP10, GTPBP1, SMARCC1, TUBB4B, CPSF2, HSP90B1, SNRPA1, NONO, SMC3, INTS3, EIF4A2, CCT3,
MELK, SRP72, CHD1L, BCLAF1, HSPB1, LRWD1, NIBAN2, GTF2I, GATAD2A, CLINT1, SUPT16H, PHGDH, CCNB1, PFKP, RPL31, SMC2, DDX19A, RAVER1, HSPA12A, YWHAE, KNL1, HLTF, TLN2, SHC1, POLR1C,
TPR, EIF4A1, SCAF8, LRRC1, GULP1, DCTN2, TUBGCP4, RBM17, CNOT1, TUBGCP3, CTNND1, CDC23, NACC1, PSMD13, BUB1B, DNAJA1, GOLGB1, GMPS, SRSF1, HNRNPH1, ERCC6L, RBBP7, LIMS1, DDX39B, ECT2,
NCAPD2, EHD4, PCBP2, AFG2A, FANCD2, BUB1, ANLN, SEC23A, DDX42, ILF2, VPS51, TNPO1, OXSR1, EPPK1, SNRPD3, SRP54, USO1, UMPS, SMARCD1, NCOR1, COPS5, SNRPE, SPTBN1, SREK1, KANSL1,
PELO, PARVB, NF1, RUVBL1, MSH2, TRIM21, MTA3, ACTL6A, EIF3G, CKAP5, HDAC2, RACGAP1, SNRNP70, PKN2, RBM4, TAF5L, CPSF7, RNF130, NIPBL, CLASP1, PSMC6, COPG2, ANAPC2, BRD7, YEATS4,
FEN1, CDC27, KIF11, TRAP1, CDC16, DSP, MDN1, LMO7, PSMD2, LRRC40, PRPF19, DDX19B, CAPZA1, NSF, RNF32-DT, PPP2R1A, ARID1A, BRD2, SETX, LAS1L, SF3A1, FANCI, ANXA11, KDM1A, KPNB1,
ABCF3, DNM2, DNM1L, RFX5, MYH9, RFX1, THRAP3, CDC20, FUS, MTREX, HDLBP, U2SURP, MACF1, SMN2, DMAP1, TRIM28, ARCN1, RBM45, PRPF6, MED16, CCT7, EIF2S3, RAD50, SCRIB, CAPG,
PARVA, SUMO1, TRUB1, EIF4A3, RAD18, NUDC, ARHGEF2, DDX3X, USP39, SYMPK, AHNAK, NUP107, ANAPC7, SNRNP200, SF3B1, MED12, HNRNPF, RFC2, NUP93, HNRNPA2B1, EPB41L3, SF3B3, SMARCB1, SUGT1, YLPM1,
SNRNP40, EHD1, POLR3E, CCT2, HSPD1, GSDME, IQGAP1, CHERP, NUDT21, CDKN2AIP, HNRNPU, SCYL2, TSG101, SMCHD1, HNRNPC, DYNC1H1, PSMC3, SNRPD1, DIDO1, PSMC5, PUM1, PPFIA1, SMC4, POLR3D

Gene list: SSUH2
ssu-2 homolog (C. elegans).  (NCBI Entrez Gene Database, 51066)
Link: http://www.ncbi.nlm.nih.gov/gene/51066
